amino acid transport complex (GO:1990184)
Mus musculus, miEAA, GO Annotations indirect mature

microRNAs (12):
mmu-miR-1195 mmu-miR-1199-5p mmu-miR-19b-3p mmu-miR-298-5p mmu-miR-3089-5p mmu-miR-30e-5p mmu-miR-363-5p mmu-miR-425-5p mmu-miR-694 mmu-miR-706 mmu-miR-709 mmu-miR-876-5p
